Organism: Macaca mulatta
Source: Gene Ontology annotations
Aspect: biological process
Evidence codes: ISS sequence or structural similarity

Genes annotated directly (1):
- KLRC1 (killer cell lectin like receptor C1): involved in, ISS

GO term: CD8-positive, gamma-delta intraepithelial T cell differentiation
The process in which a precursor cell type acquires the specialized features of a CD8-positive, gamma-delta intraepithelial T cell. Intraepithelial T cells are found among epithelial cells in mucosal areas and have distinct phenotypes and developmental pathways.
Identifier: GO:0002305
Synonyms: CD8-positive, gamma-delta intraepithelial T lymphocyte differentiation; CD8-positive, gamma-delta intraepithelial T-cell differentiation; CD8-positive, gamma-delta intraepithelial T-lymphocyte differentiation
Parent terms: is a gamma-delta intraepithelial T cell differentiation
